Elevated expression in Suprabasal cells (cell type group)
Homo sapiens, Human Protein Atlas

Genes (391):
- RPS10-NUDT3: (cell type enhanced, 33.5 nCPM)
- EPHB6: (cell type enhanced, 82.4 nCPM)
- RTL8B (retrotransposon Gag like 8B): (cell type enhanced, 57.9 nCPM)
- CBR3: (cell type enhanced, 375.5 nCPM)
- NOP16: (cell type enhanced, 164.4 nCPM)
- CALML5: (cell type enhanced, 332.6 nCPM)
- LY6D: (group enriched, 15063.4 nCPM)
- CWH43: (cell type enhanced, 77.4 nCPM)
- JPT1: (cell type enhanced, 1069.5 nCPM)
- HOXB1: (cell type enhanced, 1.7 nCPM)
- CD82: (cell type enhanced, 393.4 nCPM)
- DYNLT3: (group enriched, 476.8 nCPM)
- CBLC (Cbl proto-oncogene C): (cell type enhanced, 152.3 nCPM)
- IL20RB: (cell type enhanced, 273.2 nCPM)
- DEGS2: (cell type enhanced, 243.0 nCPM)
- SERPINB13: (group enriched, 709.4 nCPM)
- GLTP: (group enriched, 1065.1 nCPM)
- SDC1: (cell type enhanced, 1146.5 nCPM)
- DBNDD1: (cell type enhanced, 36.8 nCPM)
- SFN: (group enriched, 10595.6 nCPM)
- KRT5 (keratin 5): (group enriched, 8165.7 nCPM)
- JUP: (cell type enhanced, 1555.8 nCPM)
- UQCRHL: (cell type enhanced, 19.0 nCPM)
- FABP5: (group enriched, 12602.8 nCPM)
- DUSP7: (cell type enhanced, 96.7 nCPM)
- CLTB: (cell type enhanced, 2587.4 nCPM)
- ARSH: (cell type enhanced, 2.9 nCPM)
- VPS25: (cell type enhanced, 289.0 nCPM)
- DRAP1: (cell type enhanced, 791.1 nCPM)
- POLR1G: (cell type enhanced, 83.4 nCPM)
- NMU (neuromedin U): (group enriched, 580.9 nCPM)
- BNIPL (BCL2 interacting protein like): (group enriched, 350.6 nCPM)
- DUOXA1: (cell type enhanced, 179.5 nCPM)
- PYM1: (cell type enhanced, 195.5 nCPM)
- IMPA2: (cell type enhanced, 407.8 nCPM)
- MYC: (cell type enhanced, 718.8 nCPM)
- ELOVL1: (cell type enhanced, 270.3 nCPM)
- CCDC120: (cell type enhanced, 53.7 nCPM)
- KLK8: (group enriched, 103.7 nCPM)
- KRT36: (group enriched, 170.6 nCPM)
- PSMB6: (cell type enhanced, 750.6 nCPM)
- RAET1G: (group enriched, 78.0 nCPM)
- GSDMC: (group enriched, 7.0 nCPM)
- EEF1AKMT4: (cell type enhanced, 5.0 nCPM)
- KRT14: (group enriched, 11198.6 nCPM)
- ATP6V1F (ATPase H+ transporting V1 subunit F): (cell type enhanced, 1029.7 nCPM)
- BARX2: (cell type enhanced, 515.9 nCPM)
- PROM2: (cell type enhanced, 136.8 nCPM)
- REEP4: (cell type enhanced, 160.3 nCPM)
- TMEM40: (cell type enhanced, 1124.4 nCPM)
- IVL: (group enriched, 1049.9 nCPM)
- GRHL1: (cell type enhanced, 326.8 nCPM)
- KRT1: (cell type enriched, 6388.9 nCPM)
- LIPM: (cell type enhanced, 3.1 nCPM)
- GIPC1: (cell type enhanced, 624.5 nCPM)
- CIAO2B: (cell type enhanced, 997.1 nCPM)
- SERPINB3: (cell type enhanced, 4824.8 nCPM)
- CDCP1: (cell type enhanced, 267.2 nCPM)
- NAA20: (cell type enhanced, 780.6 nCPM)
- CRB3: (cell type enhanced, 173.2 nCPM)
- KRT3: (group enriched, 506.2 nCPM)
- MAL2: (cell type enhanced, 1251.6 nCPM)
- IL36G: (group enriched, 124.6 nCPM)
- KCNK7: (cell type enhanced, 128.9 nCPM)
- CARD14: (cell type enhanced, 48.9 nCPM)
- CCL20: (cell type enhanced, 647.9 nCPM)
- KCNJ18: (cell type enhanced, 1.4 nCPM)
- CLDN1 (claudin 1): (cell type enhanced, 879.7 nCPM)
- EPPK1: (cell type enhanced, 207.3 nCPM)
- PRDX1: (cell type enhanced, 3653.4 nCPM)
- KRT84: (cell type enriched, 8.3 nCPM)
- PLEK2: (cell type enhanced, 78.9 nCPM)
- NLRX1: (cell type enhanced, 91.2 nCPM)
- CLCA2: (cell type enhanced, 480.0 nCPM)
- CSTA: (group enriched, 49103.0 nCPM)
- SIK1: (cell type enhanced, 29.4 nCPM)
- SACK1C: (cell type enhanced, 66.9 nCPM)
- CD24 (CD24 molecule): (cell type enhanced, 3732.4 nCPM)
- BSPRY: (cell type enhanced, 155.3 nCPM)
- KPLCE: (cell type enriched, 27.7 nCPM)
- DMRTA1: (cell type enhanced, 27.8 nCPM)
- S100A8: (group enriched, 118514.7 nCPM)
- GBP6 (guanylate binding protein family member 6): (group enriched, 1774.8 nCPM)
- ARL4D: (cell type enhanced, 411.6 nCPM)
- ADRB2: (cell type enhanced, 184.6 nCPM)
- GUK1: (cell type enhanced, 2046.9 nCPM)
- SRD5A1: (cell type enhanced, 163.0 nCPM)
- CTNNBIP1: (group enriched, 1436.5 nCPM)
- FKBP1C: (cell type enhanced, 1.2 nCPM)
- KRT2: (cell type enriched, 200.7 nCPM)
- CMAS: (group enriched, 235.2 nCPM)
- CDA: (cell type enhanced, 458.2 nCPM)
- RGS14: (cell type enhanced, 231.2 nCPM)
- S100A7A: (group enriched, 21.8 nCPM)
- KRTAP11-1: (cell type enriched, 5.1 nCPM)
- SEMA3F: (cell type enhanced, 72.8 nCPM)
- AHNAK2: (cell type enhanced, 298.7 nCPM)
- VAMP8: (cell type enhanced, 1459.7 nCPM)
- SMAGP: (cell type enhanced, 403.7 nCPM)
- SERPINB12: (cell type enhanced, 5.2 nCPM)
- CD164L2: (cell type enhanced, 46.9 nCPM)
- TNFRSF18: (cell type enhanced, 84.6 nCPM)
- RNF144B: (cell type enhanced, 1427.4 nCPM)
- PAK6: (cell type enhanced, 42.9 nCPM)
- SERPINA12: (cell type enriched, 17.4 nCPM)
- JOSD2: (cell type enhanced, 226.9 nCPM)
- GPR87: (group enriched, 139.4 nCPM)
- SERPINB2: (group enriched, 75.0 nCPM)
- TRIM29: (group enriched, 1241.9 nCPM)
- SYTL1 (synaptotagmin like 1): (cell type enhanced, 327.1 nCPM)
- SULT2B1: (group enriched, 1084.6 nCPM)
- FAM25G: (cell type enhanced, 2.5 nCPM)
- GPR15LG: (cell type enhanced, 2234.0 nCPM)
- PGLYRP3: (group enriched, 73.4 nCPM)
- GJB2: (group enriched, 1989.0 nCPM)
- IGFL2: (cell type enhanced, 9.2 nCPM)
- PPIC (peptidylprolyl isomerase C): (cell type enhanced, 506.5 nCPM)
- HSPB1 (heat shock protein family B (small) member 1): (cell type enhanced, 24428.9 nCPM)
- PTGR1: (cell type enhanced, 840.3 nCPM)
- KRTDAP: (cell type enriched, 5941.3 nCPM)
- AKR1B10: (group enriched, 880.0 nCPM)
- RASSF10 (Ras association domain family member 10): (cell type enhanced, 20.8 nCPM)
- LRRC8A: (cell type enhanced, 294.8 nCPM)
- RGS12: (cell type enhanced, 339.1 nCPM)
- TMPRSS4: (cell type enhanced, 414.1 nCPM)
- NIPAL4: (cell type enhanced, 47.8 nCPM)
- CRABP2: (group enriched, 4577.3 nCPM)
- PLEKHG5: (cell type enhanced, 59.4 nCPM)
- DENND2C: (cell type enhanced, 996.6 nCPM)
- DNASE1L3: (cell type enhanced, 114.4 nCPM)
- HCAR3: (cell type enhanced, 89.9 nCPM)
- S100A14: (group enriched, 16151.8 nCPM)
- RABGGTA: (cell type enhanced, 77.8 nCPM)
- NECTIN1 (nectin cell adhesion molecule 1): (cell type enhanced, 294.1 nCPM)
- OVOL1: (cell type enhanced, 233.0 nCPM)
- SPRR2G: (cell type enriched, 121.1 nCPM)
- WFDC5: (group enriched, 29.4 nCPM)
- DSP: (cell type enhanced, 4671.6 nCPM)
- EDAR: (cell type enhanced, 22.0 nCPM)
- KRT6A: (group enriched, 27326.1 nCPM)
- TXN: (cell type enhanced, 15115.7 nCPM)
- ANKRD35: (cell type enhanced, 68.6 nCPM)
- DUOX1: (cell type enhanced, 236.1 nCPM)
- NUDT8 (nudix hydrolase 8): (cell type enhanced, 358.3 nCPM)
- XG: (cell type enhanced, 97.5 nCPM)
- DYNAP: (group enriched, 101.1 nCPM)
- AQP3: (cell type enhanced, 7328.2 nCPM)
- TXNDC17: (cell type enhanced, 1800.3 nCPM)
- ITPKC: (cell type enhanced, 758.4 nCPM)
- EPHA2: (cell type enhanced, 325.0 nCPM)
- GAPDH: (cell type enhanced, 9709.9 nCPM)
- DYNLL1: (cell type enhanced, 5019.2 nCPM)
- PRRG4: (cell type enhanced, 334.7 nCPM)
- NOTCH3: (cell type enhanced, 164.7 nCPM)
- DSG3: (group enriched, 3206.1 nCPM)
- TGM1: (group enriched, 29.8 nCPM)
- EML3: (group enriched, 212.9 nCPM)
- RAB25: (group enriched, 1503.5 nCPM)
- NKX2-8: (cell type enhanced, 7.8 nCPM)
- TP63: (cell type enhanced, 528.3 nCPM)
- SUSD4: (cell type enhanced, 272.1 nCPM)
- TMPRSS13: (cell type enhanced, 39.4 nCPM)
- COMTD1: (cell type enhanced, 465.6 nCPM)
- BPIFC: (group enriched, 10.4 nCPM)
- CASP14 (caspase 14): (cell type enhanced, 64.8 nCPM)
- ABTB3: (cell type enhanced, 670.6 nCPM)
- TCHH (trichohyalin): (cell type enhanced, 48.1 nCPM)
- KLC3: (cell type enhanced, 174.3 nCPM)
- TPI1: (cell type enhanced, 2600.0 nCPM)
- KRT77: (cell type enriched, 17.3 nCPM)
- GRN: (cell type enhanced, 1204.5 nCPM)
- SDR9C7: (group enriched, 20.4 nCPM)
- MAPKBP1: (cell type enhanced, 222.2 nCPM)
- FRMD6: (cell type enhanced, 604.3 nCPM)
- S100A11 (S100 calcium binding protein A11): (cell type enhanced, 19553.4 nCPM)
- SNAI2: (cell type enhanced, 87.0 nCPM)
- KRT75: (cell type enhanced, 3.1 nCPM)
- LY6G6C: (group enriched, 2.9 nCPM)
- ENO1 (enolase 1): (cell type enhanced, 2329.2 nCPM)
- KRT13: (group enriched, 146075.8 nCPM)
- CDH16 (cadherin 16): (cell type enhanced, 54.0 nCPM)
- ENSG00000289700: (cell type enhanced, 39.2 nCPM)
- GGT6: (cell type enhanced, 118.4 nCPM)
- LGALS7: (group enriched, 686.6 nCPM)
- ARHGEF4: (cell type enhanced, 236.8 nCPM)
- BNC1 (basonuclin zinc finger protein 1): (cell type enhanced, 71.1 nCPM)
- S100A2: (group enriched, 32841.1 nCPM)
- ENSA: (cell type enhanced, 1066.1 nCPM)
- CD9: (cell type enhanced, 3292.3 nCPM)
- SOWAHC (sosondowah ankyrin repeat domain family member C): (cell type enhanced, 182.1 nCPM)
- EFNA3: (cell type enhanced, 119.0 nCPM)
- ALDH9A1: (cell type enhanced, 428.5 nCPM)
- ALOX15B: (cell type enhanced, 127.5 nCPM)
- ULBP2 (UL16 binding protein 2): (cell type enhanced, 15.3 nCPM)
- DSG4: (cell type enhanced, 5.4 nCPM)
- RND3: (cell type enhanced, 814.5 nCPM)
- MAPK13: (cell type enhanced, 262.2 nCPM)
- DBI: (cell type enhanced, 4734.8 nCPM)
- ADORA2B: (cell type enhanced, 57.3 nCPM)
- WNT16: (cell type enhanced, 8.2 nCPM)
- SERPINB5: (group enriched, 1153.2 nCPM)
- TACSTD2: (cell type enhanced, 5347.3 nCPM)
- ALDH3B2: (group enriched, 260.3 nCPM)
- EFNB1: (cell type enhanced, 88.5 nCPM)
- LAD1: (cell type enhanced, 110.5 nCPM)
- SDR16C5: (group enriched, 263.3 nCPM)
- TOMM22: (cell type enhanced, 368.3 nCPM)
- IPPK (inositol-pentakisphosphate 2-kinase): (cell type enhanced, 163.0 nCPM)
- PTN: (cell type enhanced, 791.0 nCPM)
- FZD10 (frizzled class receptor 10): (cell type enhanced, 23.5 nCPM)
- GRHL3: (group enriched, 251.2 nCPM)
- APRT: (cell type enhanced, 1171.5 nCPM)
- TMEM154: (cell type enhanced, 560.0 nCPM)
- TLCD3A: (cell type enhanced, 63.1 nCPM)
- ANXA2: (cell type enhanced, 5849.2 nCPM)
- ANKRD22: (cell type enhanced, 196.8 nCPM)
- B4GALNT3 (beta-1,4-N-acetyl-galactosaminyltransferase 3): (cell type enhanced, 493.8 nCPM)
- PKP1: (group enriched, 962.1 nCPM)
- IFFO2: (cell type enhanced, 215.1 nCPM)
- RLIG1: (group enriched, 119.5 nCPM)
- KRT4: (group enriched, 30263.3 nCPM)
- AKR1B15: (cell type enhanced, 6.3 nCPM)
- LPAR5: (cell type enhanced, 64.1 nCPM)
- CKMT1A: (cell type enhanced, 99.9 nCPM)
- CALML3: (group enriched, 5507.7 nCPM)
- ID1: (cell type enhanced, 2030.4 nCPM)
- DSC3: (cell type enhanced, 1019.9 nCPM)
- KRT6B (keratin 6B): (group enriched, 6596.2 nCPM)
- USH1G: (cell type enhanced, 7.6 nCPM)
- ENSG00000258691: (cell type enhanced, 10.2 nCPM)
- NRARP (NOTCH regulated ankyrin repeat protein): (cell type enhanced, 381.2 nCPM)
- KRT16: (group enriched, 8134.1 nCPM)
- SLC39A2: (cell type enhanced, 59.2 nCPM)
- TNFSF18 (TNF superfamily member 18): (cell type enhanced, 10.7 nCPM)
- PGLYRP4 (peptidoglycan recognition protein 4): (cell type enhanced, 20.2 nCPM)
- RAPGEFL1: (cell type enhanced, 254.4 nCPM)
- PDZK1IP1 (PDZK1 interacting protein 1): (cell type enhanced, 628.0 nCPM)
- SQLE: (cell type enhanced, 353.3 nCPM)
- RTL8C: (cell type enhanced, 271.8 nCPM)
- HSD17B10: (cell type enhanced, 430.1 nCPM)
- NHP2: (cell type enhanced, 750.6 nCPM)
- PHLDA3: (cell type enhanced, 178.5 nCPM)
- MT4: (group enriched, 18.3 nCPM)
- LIPK: (group enriched, 20.2 nCPM)
- FOSL1: (cell type enhanced, 693.2 nCPM)
- ZNF185 (zinc finger protein 185 with LIM domain): (cell type enhanced, 528.8 nCPM)
- CEBPA: (cell type enhanced, 129.4 nCPM)
- UCHL3 (ubiquitin C-terminal hydrolase L3): (cell type enhanced, 203.6 nCPM)
- NOD2: (cell type enhanced, 42.0 nCPM)
- INPP1: (group enriched, 352.2 nCPM)
- RTL8A: (cell type enhanced, 187.8 nCPM)
- PPP1R13L: (cell type enhanced, 230.9 nCPM)
- SERPINB1: (cell type enhanced, 3640.8 nCPM)
- EVPL: (group enriched, 348.3 nCPM)
- RDH12: (cell type enhanced, 99.5 nCPM)
- DDIT4: (cell type enhanced, 1521.5 nCPM)
- AP2S1: (cell type enhanced, 1042.9 nCPM)
- N4BP3: (group enriched, 65.9 nCPM)
- CLEC2A: (group enriched, 45.5 nCPM)
- FAM162A: (cell type enhanced, 1359.5 nCPM)
- ATP5PD: (cell type enhanced, 1018.9 nCPM)
- CYP4F22: (cell type enhanced, 31.3 nCPM)
- TUBB2A: (cell type enhanced, 422.4 nCPM)
- CYP2C18: (cell type enhanced, 13.3 nCPM)
- KLK11: (cell type enhanced, 1082.2 nCPM)
- NECTIN4: (group enriched, 312.2 nCPM)
- KRT17 (keratin 17): (cell type enhanced, 2631.4 nCPM)
- PLA2G3: (cell type enhanced, 26.9 nCPM)
- SACK1G: (cell type enhanced, 106.3 nCPM)
- ESRP2: (cell type enhanced, 100.3 nCPM)
- CERS3: (group enriched, 357.9 nCPM)
- OTOP3: (cell type enhanced, 68.4 nCPM)
- PNLIPRP3: (cell type enhanced, 15.8 nCPM)
- NDRG1: (cell type enhanced, 857.9 nCPM)
- FGFBP1: (cell type enhanced, 1381.5 nCPM)
- IGFL3: (cell type enhanced, 6.3 nCPM)
- SCD: (cell type enhanced, 429.7 nCPM)
- IGFL1: (group enriched, 187.7 nCPM)
- MPZL2: (cell type enhanced, 942.7 nCPM)
- GJB3: (group enriched, 241.6 nCPM)
- TSPO: (cell type enhanced, 3416.7 nCPM)
- CAPG: (cell type enhanced, 617.5 nCPM)
- CASTOR1: (cell type enhanced, 68.4 nCPM)
- ELOVL4: (group enriched, 89.4 nCPM)
- VSNL1: (cell type enhanced, 160.2 nCPM)
- RHCG: (group enriched, 13016.7 nCPM)
- OLFM2: (cell type enhanced, 122.0 nCPM)
- RARG: (cell type enhanced, 180.3 nCPM)
- EIF6: (cell type enhanced, 258.2 nCPM)
- FOXE1: (cell type enhanced, 8.1 nCPM)
- CDKN2B: (cell type enhanced, 283.8 nCPM)
- TMEM79: (group enriched, 348.4 nCPM)
- F12: (cell type enhanced, 132.7 nCPM)
- GJB5 (gap junction protein beta 5): (group enriched, 302.1 nCPM)
- S100A7: (group enriched, 5422.2 nCPM)
- SERPINB4: (group enriched, 1304.5 nCPM)
- HAS3: (cell type enhanced, 109.0 nCPM)
- HOXC13: (cell type enhanced, 2.2 nCPM)
- STAP2 (signal transducing adaptor family member 2): (cell type enhanced, 290.4 nCPM)
- RPS6KB2: (cell type enhanced, 322.5 nCPM)
- BICD2: (cell type enhanced, 181.0 nCPM)
- KRT76: (cell type enriched, 445.5 nCPM)
- EPGN: (cell type enhanced, 105.8 nCPM)
- SIRT7: (cell type enhanced, 177.4 nCPM)
- MRGPRX3: (cell type enhanced, 2.6 nCPM)
- LGALS7B: (cell type enriched, 1307.0 nCPM)
- KRT10: (cell type enriched, 7879.0 nCPM)
- TUBA1C: (cell type enhanced, 1115.9 nCPM)
- ZNF750: (cell type enhanced, 270.1 nCPM)
- TRIM7: (cell type enhanced, 154.5 nCPM)
- PLA2G4D (phospholipase A2 group IVD): (cell type enhanced, 11.0 nCPM)
- HES2 (hes family bHLH transcription factor 2): (cell type enhanced, 117.0 nCPM)
- MGST2 (microsomal glutathione S-transferase 2): (cell type enhanced, 847.6 nCPM)
- AADACL2: (group enriched, 3.0 nCPM)
- NHERF1: (cell type enhanced, 576.3 nCPM)
- ABCA12: (cell type enhanced, 208.9 nCPM)
- DSG1: (group enriched, 1054.4 nCPM)
- PERP: (cell type enhanced, 9964.4 nCPM)
- SOX15: (group enriched, 205.6 nCPM)
- ARHGEF35: (cell type enhanced, 5.6 nCPM)
- PKP3 (plakophilin 3): (cell type enhanced, 736.9 nCPM)
- TFAP2C: (cell type enhanced, 116.8 nCPM)
- GSTP1: (cell type enhanced, 12507.9 nCPM)
- DAPL1: (cell type enhanced, 1285.0 nCPM)
- CAPN1: (cell type enhanced, 470.9 nCPM)
- CCL27: (group enriched, 2.9 nCPM)
- PGM2: (cell type enhanced, 194.4 nCPM)
- LRRC8E: (cell type enhanced, 22.0 nCPM)
- SLC10A6: (cell type enhanced, 116.7 nCPM)
- ZNF770: (cell type enhanced, 189.9 nCPM)
- GJA1: (cell type enhanced, 297.7 nCPM)
- FOXN1: (cell type enhanced, 36.1 nCPM)
- F2RL1: (cell type enhanced, 121.8 nCPM)
- PITX1: (cell type enhanced, 1804.8 nCPM)
- PLA2G4E: (cell type enhanced, 175.5 nCPM)
- RRAD: (cell type enhanced, 404.2 nCPM)
- IRX4: (cell type enhanced, 17.6 nCPM)
- DSC2: (cell type enhanced, 1659.0 nCPM)
- EPHX3: (group enriched, 198.5 nCPM)
- TAX1BP3: (cell type enhanced, 557.4 nCPM)
- HRAS: (cell type enhanced, 77.5 nCPM)
- TTLL12: (cell type enhanced, 135.8 nCPM)
- FAT2 (FAT atypical cadherin 2): (cell type enhanced, 110.2 nCPM)
- TMEM184A: (cell type enhanced, 132.2 nCPM)
- S100A16: (group enriched, 8392.9 nCPM)
- PGD: (cell type enhanced, 1122.9 nCPM)
- PYDC1: (cell type enhanced, 4.8 nCPM)
- BDKRB1: (cell type enhanced, 24.8 nCPM)
- BHLHE40: (cell type enhanced, 739.4 nCPM)
- TIAM1: (cell type enhanced, 874.0 nCPM)
- PLP2: (cell type enhanced, 1311.4 nCPM)
- HLA-DQB2: (group enriched, 4.8 nCPM)
- CHMP1B (charged multivesicular body protein 1B): (cell type enhanced, 3.9 nCPM)
- LYPD3: (group enriched, 4473.6 nCPM)
- EIF4EBP1: (cell type enhanced, 550.3 nCPM)
- P2RY2: (cell type enhanced, 68.5 nCPM)
- PLEKHN1: (cell type enhanced, 144.5 nCPM)
- GGCT: (cell type enhanced, 386.5 nCPM)
- RHOV: (cell type enhanced, 829.8 nCPM)
- ALS2CL: (cell type enhanced, 218.8 nCPM)
- RAET1E: (cell type enhanced, 21.9 nCPM)
- TPD52L1: (cell type enhanced, 883.0 nCPM)
- ADH7: (cell type enhanced, 495.8 nCPM)
- RNF227 (ring finger protein 227): (cell type enhanced, 19.2 nCPM)
- PMAIP1 (phorbol-12-myristate-13-acetate-induced protein 1): (cell type enhanced, 577.1 nCPM)
- COA3: (cell type enhanced, 706.8 nCPM)
- KRT6C: (group enriched, 5141.4 nCPM)
- ANXA8: (cell type enhanced, 91.6 nCPM)
- ALDH3A1 (aldehyde dehydrogenase 3 family member A1): (cell type enhanced, 1716.4 nCPM)
- TMEM45A: (cell type enhanced, 282.6 nCPM)
- ADGRF4: (cell type enhanced, 67.4 nCPM)
- CRYBG2: (group enriched, 172.3 nCPM)
- PMVK: (cell type enhanced, 432.6 nCPM)
- THEM5: (group enriched, 80.6 nCPM)
- DMKN: (group enriched, 5448.0 nCPM)
- TENT5B: (cell type enhanced, 261.8 nCPM)
- TBX6: (cell type enhanced, 23.0 nCPM)
- EBPL (EBP like): (cell type enhanced, 509.7 nCPM)
- SACK1B: (cell type enhanced, 352.3 nCPM)
- IKBKE: (cell type enhanced, 47.5 nCPM)
- TMEM134: (cell type enhanced, 584.2 nCPM)
- BLOC1S2: (cell type enhanced, 287.6 nCPM)
- DSC1: (group enriched, 145.3 nCPM)
- NAGK: (cell type enhanced, 293.8 nCPM)
- A2ML1: (group enriched, 1299.8 nCPM)
- GRB7: (cell type enhanced, 174.9 nCPM)
- HBEGF: (cell type enhanced, 444.3 nCPM)
- HEPHL1 (hephaestin like 1): (cell type enhanced, 79.0 nCPM)
- TIMM8B: (cell type enhanced, 761.3 nCPM)
- SERPINB8: (cell type enhanced, 81.2 nCPM)
- PPP1R14C: (cell type enhanced, 350.1 nCPM)
